Transcription factor: TOPORS (TOP1 binding arginine/serine rich protein, E3 ubiquitin ligase)
Species: Homo sapiens
Database: ChEA3 tissue library, other lower GI
Content: genes co-expressed with the factor in samples of this tissue

Co-expressed genes (300):
PURA, CDC27, RP5-966M1.7, DCAF10, PDIK1L, RP3-405J10.5, CCNT1, LRRC58, WDR44, PPP2R5E, TAF2, CEP290, TSNAX, FERRY3, SMIM13, ERGIC2, BIVM, ACTR10, FRS2, ZFP69B, NKRF, RWDD4P1, ZHX1, SGPP1, DCAF17,
ZNF624, PMS1, ZNF510, RAB6C-AS1, FRG1DP, FXR1, STAM2, SNRNP48, TRMT13, COL6A4P1, NAA25, RP11-328C8.2, SPATA7, ZNF449, ZFAND4, POGLUT1, CHIC1, RP11-382A20.3, ZNF260, KRIT1, TXNRD3, VN1R1, MRPL42, ZBTB6, KIAA1586,
POT1, BCLAF1, ATG4C, GULP1, KLHL7, ANKRD13C, GCFC2, ZNF658B, ARID4A, GLCCI1, PGBD1, FKTN, PRPF40A, MIER1, SLC10A5, ZNF678, TARS3, SOCS4, GNPDA2, RWDD4, JMY, ZNF112, AC136612.1, TMED8, SLC36A4,
LYSMD3, DNAJB14, MBLAC2, MAP4K5, NECAB1, PP2D1, STYX, ARL14EP, OSBPL8, ABCA11P, MIS18BP1, ZNF230, G2E3, PAPOLG, MANEA, EXOC5, SNTB2, ZNF502, PARP11, BLZF2P, CWC22, ABHD10, DCUN1D1, ZBTB33, KRR1,
CARNMT1, RIOK2, NEDD1, RBPJ, MOSMO, TRIM13, SIRT1, RBM26, CRYZP1, APPBP2, SCAF11, MICU3, PDE6C, DDX6, MAN1A2, TAS2R20, ZKSCAN8P1, LRRC40, RP11-603J24.9, MTX3, AEBP2, KLHL8, COQ2, IMPACT, HCFC2,
PHF6, DYNLT2, ZNF354C, ZNF252P, CASD1, TRMT1L, NOC3L, EFCAB7, ELOVL4, SLC30A7, ZNF540, GABPB1, CNOT7, ARL6, INTS2, SP4, GPR135, SCRN3, TMEM243, KLHL28, SMC6, TRAPPC13, KATNAL1, GPR180, MAPK8,
TRNT1, SLC30A6, WDR36, U2SURP, ZMYM1, ZBTB41, ZBTB44, DR1, ZFYVE16, ATRX, TMEM106B, FYTTD1, SMAD5, SHOC2, DIPK2A, CALM2P2, TRIM23, RP11-835E18.4, FANCM, CCDC82, ZNF155, FGFR1OP2, RPS6KB1, LRRC39, ZNF654,
THOC2, CEP85L, TNPO1, TLCD5, TRPC1, PTAR1, FBXO3, NXT2, PPP1R12A, ELOCP19, TRUB1, PATE2, ZNF25, TMEM184C, DPP8, ETAA1, CTC-493P15.2, TAF5, MAP3K2, ATP11C, CCNJ, ING3, MICU2, CFAP97, TIPRL,
ZNF780B, EFNA5, RB1CC1, PPP4R1L, TRIM33, DCAF16, RBAK, RBBP9, RP13-210D15.8, ZNF181, APPL1, RP3-468K18.6, EIF2AK2, PYGO1, ZMYM6, RP11-526D8.11, ZFP30, RNGTT, MAP9, GTPBP10, QKI, ZNF100, WHAMMP2, VAMP4, SEC63,
AC079753.4, BBS12, FASTKD3, PRPF39, ORC2, VN1R83P, NAA16, ZNF595, PARPBP, SLC25A36, SLC68A2P, PURB, CTDSPL2, SMC5, ZDHHC17, SLC22A16, VN1R84P, ZFP1, RP11-366M4.11, TAF1A, ZXDB, RIMOC1, GLMN, TMTC3, TOGARAM1,
GTF3C3, AC069282.6, KLHL24, ATAD1, BBS10, MSL2, SENP6, GXYLT1, TAS2R14, B3GALNT1, NUFIP2, TMX3, CBR4, ZNF92, TAF1B, ZNF326, RC3H1, GTF2A1, ZNF781, SNHG28, YIPF6, EMC2, CRBN, HAUS6, AC084219.2,
ZNF239, SCN2A, PPIL4, CUL5, TIGD7, RAB11FIP2, CENPI, RANBP6, YOD1, GIN1, AC008914.1, RP3-382I10.7, ALKBH8, BTF3L4, SREK1, SSR1, TMEM33, TUBE1, ZNF354A, KRABD5, ZNF107, ADAM10, ZNF660, FOXN2, LARP4
